# Edinger-Westphal nucleus (accessory oculomotor nucleus)

Organism: Homo sapiens
Source: Harmonizome dataset Allen Brain Atlas Prenatal Human Brain Tissue Gene Expression Profiles
Set type: tissue
Association: gene-tissue associations by differential expression of gene across tissues
Measurement: gene expression by microarray

High expression (1640):
SCGB1D4, DGKK, CCDC62, UCN, GRHL1, RANBP6, SCN7A, PEG10, SPATA31J1, PRSS57, SNX25, DPPA2, CARTPT, GCNT2, GLYATL1P4, FARP2, TBC1D32, SIKE1, SLC26A6, C10orf53, PDSS1, INGX, SLC25A36, SEC11C, FAM91A1,
RAMAC, PHF7, LRRIQ3, IL1RAPL1, DACT3, IRX4, OXR1, DRD5, ANAPC13, PGBD4, KAT7, DEMA1, CAPN7, SEC14L4, DENR, PTS, PTPN14, NLGN4X, AKR1B10P1, ATP8A2, GNAT2, UGGT1, LOC284441, C1orf162, DPY19L2P3,
MTMR9, NPNT, LOC150519, DPP8, USP30, GUCY1B1, SCUBE3, GRID2, HMBOX1, LOC79160, COX18, ZNF789, GPATCH2L, ACKR2, OR3A1, FAM114A2, DMGDH, GPBP1L1, PRDM11, GPLD1, PVR, FGF14, CYRIB, CD47, LNPK,
SNHG14, SNX14, OPN1MW, KRT24, UBE2B, AHI1, SEC62, IREB2, CARD18, GASK1B, NGB, FLJ40288, KRTAP9-4, GPR83, PATE2, SLC2A3P1, ANKK1, ST8SIA6, DMXL1, ZNF534, MAPK9, TAOK3, C5orf47, CATSPER2, SNX24,
TNIP2, MMP21, APBA1, TENT5A, ILDR1, UBE2V2, GRPEL2, IGSF10, DENND5A, COX8C, TFF3, SLC2A3, SMARCA1, PGAP4, FAM185A, BPGM, GBE1, PCSK1, GARIN1A, FAM177A1, NBAS, STARD3NL, DNASE2B, SEC23IP, ZMYM4,
TXK, TAX1BP1, NF1, FYRD1, LOC100272217, OR2Y1, SULT1A1, KLRC1, PTGER1, NBR2, DYNC2LI1, IGFL3, RABGGTB, YIPF6, NDUFS4, MAP3K9, PPP1R9A, PDE4C, CSPG4P2Y, MAPK13, MBD5, KLC3, GPATCH2, USP45, COPS8,
GET1, KRT12, LRRC4B, GGPS1, CDK8, SERINC1, UBXN11, BEX1, C10orf88, GUSBP1, SDHC, MGC27382, IFIT3, RUNDC3B, TLR1, PRKAR1A, SCOC, TMEM192, ATXN1L, VSX1, HYAL1, CGN, ADGRF5P2, SPSB4, COPS5,
DMRTC1, PSMC2, TRIM74, ZNF229, NECAP1, NRG3, POPDC3, GJB7, CASD1, ZC3H15, DNAJC3-DT, CLIC3, TRIM48, LILRB1, AUH, APC, PPCS, LTAP1, LINC00310, ZNF222, TUSC3, C1D, SLC35B4, C1QL1, ARHGAP8,
ISOC1, ONECUT3, SYTL5, SMIM14, NOL10, DUSP26, CEP43, HMX1, CADM2, SHD, LOC145837, RGS7, COX16, WASHC2C, MRFAP1, ANKRA2, TPST1, DMD, PLCH2, VAPA, NELL1, TOM1, IMPA1, SGTB, TCEAL7,
AMH, PCDH9, TBCK, CTSLP6, TBX19, TMEM230, PDHX, CHMP5, CCPG1, TTLL13, KCNA4, SIAE, KLHL12, OSBPL9, MMUT, BTNL2, LIM2, CCDC90B, FKBP9P1, HTR3A, CRH, REEP1, SLC20A2, CEBPZ, CFDP1,
GREM1, NAP1L3, SPDYE2, ERAS, ZNG1F, ZFAND4, PGM3, STRAP, DOCK8-AS1, TRIM50, TIPRL, MINAR2, RNF6, EEA1, SPDYE5, ACTR10, TPO, AGBL4, SELENOT, CYLD, TMEM41B, LAMTOR3, TAF13, C6orf58, ANKRD40,
NPR1, RABEP1, CFAP47, COQ2, IMPG1, TAF11, SLFNL1, PCDH15, RAMP3, BNIPL, TTC9, EN2, HOOK3, TMPRSS3, KLHDC10, CCDC158, CARD14, CD3D, RALYL, LHFPL7, UQCRBP1, GTF2E1, DCLRE1A, DNAJA2, C1DP3,
CHRM3, RWDD2B, SPINT3, ATP6V1C1, OVOL3, PIK3CA, DPEP2, HLA-DQB2, TFCP2L1, FDCSP, MSANTD2, USP34, CEPT1, PGCKA1, TNFRSF9, MED23, CUTC, ZNF615, RMND1, GNPAT, SLC25A14, FBXW11, CFC1, ETFBKMT, CD200,
SLIT2, ETFRF1, RASL12, CMAS, BRAF, CTSO, ARMCX3, LMBRD1, TIGD4, AIG1, CTAGE10P, LOC100288560, SPDYE1, ABCC2, LARP4B, BCAS2, KBTBD6, HGSNAT, FAM151B, SCML4, GJD4, ITFG1, DPY30, EMC2, MBP,
GUCY1A1, USP27X-DT, POPDC1, SLC9A6, SLC18A1, OR6C74, MCFD2, SOSTDC1, TMED2, OAT, ASPH, TAS2R8, LOC100287049, LOC780529, C5orf52, FAM53C, NLGN4Y, PSPC1, LINC00977, LOC344382, PRKAR2B, CEP126, DCPH1, SPRR2G, CYP1A2,
GJA1, BASP1-AS1, EAPP, RARS1, KCNJ14, TSPAN3, ZNF285, ICMT, LMOD3, ARMCX2, TSC22D3, MAGEF1, HSD17B6, GON7, TMEM259, CHUK, PNO1, ERC2-IT1, FRS3, ELAVL2, PIGF, SYNJ1, MIMS1, CYB5R1, PIK3CB,
TRIM23, EPDR1, TLE2, REM2, KCND2, MOAP1, MAPK10, PAFAH2, TMEFF1, TRAPPC6B, PREPL, DPY19L2P2, KNCN, COX7C, TAPBPL, ZNF385A, UBN2, DCAF13P3, DKK3, TRIM54, ANKRD13A, LINC02076, HLA-DQB1, ZNF417, POTEE,
CTNNA3, GTF2F2, NAXD, ZNG1A, DLD, CCNC, SLC25A40, RAB17, GABARAPL2, MAP3K2, ARPC2, KLRC2, TSNAX, PAX5, AK7, CRISP2, HDAC6, LOC100130691, TBXAS1, LOC646999, THUMPD3, POU4F1, CCDC148, GHSR, NCAM1,
AGPAT1, P2RY2, MORF4, ZSCAN1, MTX2, GOLGA2P7, CAMK2N2, HPRT1, PARL, GEMIN2, RIC8B, LCE3D, SEMA6D, TPR, LOC401913, GRIA4, NDUFV2, FOXD4, ITGA8, CTSL3P, GLYATL1, CROT, SNRPN, RGS2, TEX2,
SDCBP2, EXTL2, CT45A6, RNF128, ATP5MG, USP16, C6orf47, SLC44A1, ATP6V1D, SNAP23, TCTA, FBXW2, CT45A1, LRRC4C, KIF21A, CDH22, THOC7, PPP1R3E, ARHGEF7, OR1C1, RCHY1, ZNF485, PON1, DLAT, TAS2R43,
NMD3, RHOT1, RANBP17, TRHDE, CFAP69, TMEM128, PTPRA, ASAH2, USH1G, ZRANB3, KDM4C, SCAMP4, FLJ25758, DEFB130A, PIK3R5, PLG, TLE6, ERLEC1, ODF2, PSMA4, OTX2, FOXA1, ANKRD17, SLC7A11, CTSL,
CHRNA6, POTEJ, ANAPC7, NDST3, ANO10, CCDC184, EEF1A1P24, NDUFAF7, BOD1L2, CCNG1, ERCC6L2, CDHR2, SRBD1, DNAAF1, SEC24B, STK3, GREB1, CADPS, CIMAP1A, KCTD3, RAB2B, FTCD, DUSP18, ZSCAN30, NUBPL,
PITX2, DCTN4, ADAD1, TMEM17, MKX, URI1, GPR149, GDPD1, TRANK1, TXLNB, FOXK1, YIPF7, GOSR1, CACNB2, PARP3, MYOC, IRS1, BLMH, PNMA8A, FFAR4, TPH2, FGF7P6, LPA, MISP, NKIRAS1,
ASB3, RCAN3, C9orf72, NHLRC3, CTXN2, VBP1, C9orf43, PSMC6, P2RX6P, DDB1, GGT6, TULP4, CPEB4, BLK, ZW10, FILIP1L, RAB18, CLPX, KLHDC8B, LINC00687, MRFAP1L1, NKX6-3, TM2D2, SCP2D1-AS1, CABLES2,
CCR5, ARL6, SCCPDH, SPIN1, LIPT1, SYT15, HABP4, ISM1, CCNP, IGSF9B, MAK16, GABRB1, HOXD11, TEDAR, GP5, SHISA5, ACSM2A, ERMP1, GNRHR, DIPK1A, WDR11, NEURL3, RAB11A, ATXN10, RMDN2,
TSACC, ZNF584, NXNL1, GRM4, ZNF83, BBOF1, SNAP25, OGA, SCAMP1, ZRANB1, ARFGAP3, OSTC, HOXA11, PRRG1, SARAF, DLK1, BNIP1, COIL, KIF6, UHMK1, NGLY1, ETF1, IRAK4, LYPD2, GRP,
THAP10, ITPR2, ACYP2, ATR, AMACR, FAM222A, PSMB9, NKX2-6, MLF1, DNAJA3, POM121L12, VCX2, ELOVL4, SYT4, NMBR, P2RY11, ONECUT2, LOC727916, YIPF5, ZNF75D, AMFR, STRN, DNAJC25, CCDC181, CLDN16,
FLG, KSR1, PPP3CB, NUDT2, SRP9, CNOT7, NFASC, ICMT-DT, PGK2, DMXL2, EML6, BORCS7, RFX4, SKP1, MRPL13, ACADM, IL36G, LMBR1, LOC100289060, AGBL5, NFU1, PJVK, HTR5A, ESRRG, ZBTB37,
TRIM66, LINC00608, OXNAD1, ETFA, DNAJC21, LINC00597, SLC30A10, ZNF224, UTS2, PRAC1, WRNIP1, TRPC2, ZNG1E, TIMMDC1, PSG9, FSIP2, SOS2, ZSWIM7, CYP4F35P, NEDD4, DKFZp434L192, OR1D2, APPBP2, DEFB126, MIA2,
NDFIP1, BDP1, MAP2K3, CD5, PKP3, RTN4, TOR1AIP1, RHBDD1, VCX, FZR1, RUNX2, ECT2L, EPS15, HIGD1A, SLC38A3, IFTAP, APBB2, AQP8, IQUB, XKR4, MAP7D2, FEM1B, HGD, COX20, ANGPT1,
GBA3, POLR2B, PTPDC1, IL1RN, CDC23, MORF4L1, CSNK1G2, PRDM7, LRRC56, CHRNB3, TSNAXIP1, FAIM, MSL1, CFAP299, AZI2, B3GAT2, ERP44, FAM133A, LINC02908, CIBAR2, RAB40B, SMARCD2, CD274, DEGS1, SBDS,
MTNR1A, SIM1, MYO7A, DCTN6, RIT2, ZNF630, GNB3, DNAI7, ZFAND6, NSMCE2, TMX4, AIFM1, FBXO38, SERTM1, USP14, TMEM50B, CTNNA2, VPS50, LOC339803, FLVCR1-DT, MOCS2, IFNA4, SERTAD4-AS1, SPG21, TBC1D3F,
TEKT1, OSTCP1, MYH14, UQCRB, USP8, FAM13B, HYCC2, COL22A1, TARS3, SLC10A5, SPTLC1, EIF3J-DT, BEND6, GPKOW, EIF4E, TGM1, FNDC9, YIF1B, PCYOX1, ZMIZ1, TYW5, TAFA2, FBXO22, KLRC3, DNAJC13,
BTBD8, ARSB, FAM81B, TAF9, SEMG1, WDR38, ANKRD20A5P, PSMD5, PSME3IP1, TRO, CHIC2, ATF2, MAP3K19, DIS3L, GNA13, FTH1P14, TM9SF2, XYLT1, CYP20A1, LIMS2, LOC442113, SNHG7, NOCT, WDR17, ZFAND1,
CCDC43, NAT8B, GGNBP2, MRPS33, TMEM8B, FAABTP, PGM2L1, CYSRT1, CA9, RAPSN, OPRK1, SLC60A1, LHX1, ZNF30, TMEM42, BCHE, TMEM47, CYCS, SAMD13, NSUN4, KLRC4, OLA1, CNIH1, LYRM2, AKR1B1,
PNPO, SLC5A7, SERTAD4, ZNF365, MAP9, ATP1B3, GREB1L, FBXO36, DYNLT5, TMEM117, IDUA, NKX6-1, SAMTOR, HMGN4, ODF2L, FAM184A, RHBDD3, VCAM1, LINC00174, ZNF767P, GCLC, GFM1, MARCHF6, HPS3, ANP32A-IT1,
ONECUT1, NSFP1, ACTL7A, ZMAT4, BCO2, SIRPB2, TPSD1, ARV1, ATAD1, TEX15, B4GALT4, NDUFB2-AS1, DHDH, LPAR6, UPF2, DOCK3, VKORC1L1, PPP1R26, CSHL1, DNAL1, PPARD, DEPDC4, GLRX2, CWC15, MRAS,
CCNA1, AZGP1, COG6, CRBN, ENTREP2, NR1D2, GNG10, OSTCP2, C6orf52, RAPGEF4, MFSD11, OR4D6, AOC3, TEF, SPCS1, C2orf15, EPCIP-AS1, KANSL1L, CUL4B, GOLGA8O, SMYD2, FZD6, LRRC38, ZNF23, TOX,
TBCA, RAB27B, AVEN, MUC20, CREBL2, CERT1, NAA20, RFK, TMEM14A, ZNHIT3, HTATSF1, NAP1L2, XXYLT1, SEPTIN14, MYLK4, SLC45A1, RABGEF1, ZNF599, OR51D1, MLN, ANKRD54, ERF, SLC5A12, WHAMMP3, LIG4,
ROPN1B, ATP7B, RIOK3, MYPN, RPL32P3, CARD6, KLRG1, STH, LOC401131, SGCD, YWHAH, LOC100294362, PHOX2B, ARMCX1, TRMT1L, RITA1, PTCHD1, GJA10, BOD1, KRTAP10-12, LSM6, IL20RB, ECPAS, P2RX6, BAG1,
GPR50, SLC16A7, CRADD, HTR1B, DOCK9, C16orf96, UBAC1, LRRIQ1, NAMPT, FLJ32742, ITSN2, PRXL2C, CAMTA1, EFCAB7, LACC1, IGFL2, CYP4X1, EEF1E1, DRC10, PPP1R1C, CCNDBP1, AQP6, NUDT15, OR4P4, COPS4,
CMPK1, OSGIN1, PPM1A, TMEM63C, ACBD5, COL23A1, LRRFIP1, BMX, AFG2A, CNPY1, SESN1, SAMD5, GOLT1B, PATJ, CEP135, MB, PSMA3-AS1, CCDC85A, LINC01465, CALCB, LOC441228, WNT4, TMEM232, ITIH4, CYB5R2,
ALG14, MARS1, PNLIP, ABI3BP, ACSL3, CFAP90, OR2M1P, ACOXL, MSH3, CFAP70, TCAM1P, CFHR4, IQCH, H4C16, IL17B, ZBBX, SLC4A10, ZNF271P, DNAI4, PGLYRP1, DRD2, ZFYVE9, IFT88, DNAJC28, FAM174A,
FAM169A, GLYATL1P2, SUSD5, NAP1L5, SLC67A1-AS, RSPH3, PLA2G12A, KIF3A, LOC100288798, CTBP1, HDHD2, CYB5D2, AMOT, SEC23A, EPM2A, LINC00661, EFCAB11, KCNA6, CISD1, SCNN1D, LOC442293, UCA1, PDE5A, SECISBP2L, RBMS1,
SWI5, ACRV1, BBS5, CNST, TAAR6, TMIE, SHE, GPR142, LAG3, TXNDC9, TMEM86A, OR8B2, ARHGAP39, RIC3, C12orf75, PGRMC1, PRIMA1, AMZ2, SLC26A10P, DDHD1, FASTK, MAN1B1-DT, LUZP4, FRAS1, TTPAL,
MGAT4C, NRBF2, EEIG2, MINDY3, EEF1A2, TNFSF4, PTPRM, HIKESHI, LZTS3, KCNK13, LINC00852, CDK17, ATP6V0B, HENMT1, MBOAT4, FAM47B, OLIG2, AKIRIN1, RDH10, HORMAD2, CIMIP1, HCN4, DUSP22, EIF5, RASSF10,
HECTD1, HSP90AA1, MAGEH1, OCSTAMP, REEP5, CXXC4, TCP10L3, TBL1XR1, ZNF662, DSTNP3, SCN3A, ITGB3, DHRS7, FAM3C, CBY3, TIMM17A, POLR2M, SMPD2, TMEM214, NIPSNAP3A, CPEB2, CCDC6, EEF1A1P12, HDAC4, UBXN8,
TTC21B, ANAPC4, LINC00479, PSORS1C1, TMEM126B, SULT2B1, CHRND, SLCO1A2, AHR, ZNF322, PPP4R3B, TOM1L1, PADI2, ZBTB39, TTC29, C18orf32, PAIP2, ZNF326, LOC729222, HACD1, GABARAPL1, CFAP52, TSGA10IP, PAX9, SCG2,
MAPK6, FAM157A, CCL21, CRB3, CLDN4, THNSL2, MOBP, CPSF4L, ZNF75A, SIGLEC12, GKAP1, LRRC23, C16orf82, SRPK3, EGR3, OCIAD1, P2RX2, OXGR1, LOC100287704, ELL2, CAPSL, CRHR1, PLA2R1, LOC400553, MDS2,
MYH3, DYNC2H1, SLC10A4, MDH1, ATP11A, FHL1, SKIL, PSMD6, LCOR, PEX2, IBTK, ZNF214, FATE1, NANOS1, NDUFAF6, KIF21B, KRTAP4-6, ANK2, DNAJB11, ANXA9, QPCT, LOC441204, ACTR2, CTAGE6, PPP1R42,
ZNF383, SCN9A, TRPV2, GPC5, RNF139, ZRANB2, FNDC1, ZG16B, MRPL1, HIF3A, SPARCL1, C12orf76, PPP3R2, CRKL, SAMD11, BCKDHB, GABRR1, TAFA4, LOC400750, NOS1, EVX2, TRARG1, ABCB7, OR10H3, DNAAF6,
ZNF483, DHRS7B, LY6G6C, SPAM1, SULT1A4, TSPAN19, SLC6A10PB, C18ORF21, OR5M9, COQ10B, CDYL2, ZPLD1, HLA-DQA2, TRIM51G, TSNARE1, PELP1, TRIM72, PRR25, PLA2G4D, ZBTB11, SUGT1, OR4D10, MRPL32, ANGPTL5, NEK11,
CST6, NFKBIZ, TARM1, LOC100132831, SLC9B2, HEY1, AFG3L2, DST, ATP23, NIPSNAP3B, GPR52, UBD, G3BP2, ARID3A, ARSG, REG1B, BTD, GPR84, POLR1F, CTAGE1, C7, CEP295, GNAZ, METTL25, SHISA3,
ZNF735, NGRN, ARL4A, EML2, FBLN7, MRPS18C, CCR6, MS4A12, SLC6A4, CIMAP3, SYCP3, MID2, TRIM64EP, SLIRP, SPG11, TPSAB1, DOT1L, MCEE, BBS4, USP29, LOC644662, LOC440895, EBAG9, PPP2CB, RBM26,
MSANTD3, LASP1, PBX3, UGT2A1, NEIL2, MED29, OXCT1, CMTR1, C5orf15, CFAP73, SLC39A5, ZNF396, CALCA, CHPT1, ESYT1, TSPAN17, CLCNKA, IL21, MTIF2, GNS, TNNC2, PDE4B, CSPG5, IGFBP1, PLCH1,
NDUFB5, FOXB2, GALNT11, PPP1R2, IMPG2, PCDHGC4, PITHD1, TMEM67, CNTN5, N4BP1, ANKRD30BP2, KCNH4, EPN1, PRR18, TMEM14EP, INSL5, BNIP3, LOC100130100, MME, ZFHX2, CLTC, RDH14, DNAJB9, NXPE2, MTM1,
DEFB114, VPS35, LMNTD2, CLIC5, PCDHAC1, GPBAR1, CCDC15, UQCRFS1, KAT2B, UBE2D2, ZNF248, ZDHHC4, PDCD4, MGAT2, OTOP2, SPOPL, MC4R, SND1, SLC25A16, ORC4, TAS2R31, TUBE1, SPDEF, ADM5, C1QTNF12,
CACYBP, CCDC170, LOC100132306, ERCC2, CCL3L1, RSL24D1, SLC39A12, KICS2, UNC13C, SERAC1, RSRC1, CDC37L1, ARAP2, POGLUT1, TTC13, CHURC1, ISLR2, CHRM5, VAMP4, NEBL, RBP2, MAP4K3, TRIM37, PIGK, C8orf58,
LIMD1, NAE1, TREH, WDR36, CHTOP, POM121C, PTPRT, TRMT10A, SPATA7, KBTBD7, ARHGAP29, GOLGA8IP, OR2A14, CTHRC1, RNF13, FIBIN, FAM131C, POTEA, SUMO1P1, DCK, AIRE, NTRK2, STAC, HS6ST3, CA8,
ASB8, EXT2, CYP1B1-AS1, PRL, INTS4P2, TRPM2, OR2Z1, GDF3, ABLIM3, NR5A2, REV3L, OR6K6, CCDC117, RIPPLY1, LOC100128164, TRIML2, PSMC5, NADK2, CAPN9, NDFIP2, MIGA1, DND1P2, TAS2R45, DBX2, DUSP7,
DARS1, RCBTB1, CDH10, PPP1CB, MMAB, MARCHF1, FAM216A, DPEP3, ZKSCAN8P1, ATL2, LRRC34, CCDC93, ZNF518A, FUT2, SATL1, ZNF510, PALB2, LOC100133131, OR4D11, NYAP1, KCNB1, EDIL3, LSP1, SLC12A3, OLR1,
NARS2, MTHFSD, KIR3DL3, AFG3L1P, BFSP1, FADS2, UBE2N, ARL6IP5, RNASE13, GLRB, JADE3, HERC1, ALDH4A1, TNFRSF13C, CEP170P1, ABLIM2, PIP4P2, EFHC2, PLSCR4, RRAGB, COG3, PACRG, CRLF2, DNAH12, IFT57,
METAP2, DAAM1, CLDN12, CDH6, NAPSA, DENND10, C17orf100, TARBP1, CPA5, VPS41, RIDA, SLC25A20, TRDN, GP9, CD37, KRABD5, LOC649294, TRIP12, DYM, HS6ST2, TIMM22, IL7, LOC100506282, CBX5, FRRS1L,
MRPL20, LY6D, KHDC1, LYPLAL1, DDC, ACAP1, ARPP19, LRRTM3, EML5, TMEM41A, MORN2, RSPH4A, EGFEM1P, ENTREP1, TRUB1, ABHD12, TNIP3, ARHGEF37, ZNF839, DIO3, RTP2, FAM238C, HMGB4, OR13C8, DDIT3,
IFT74, DNAH3, LOC100128398, LOC100130285, SPCS3, GATA5, PCDH11X, IRX2-DT, DDO, OVCH2, RSL24D1P11, NEK8, ARSD, WWP1, GCC2, SMIM10L2B, CXXC5, SCAND3, ZFP2, CAMTA2, SOCS6, IQCF3, AUNIP, PRLHR, ANKRD24,
SAR1A, SKAP2, SLU7, MRPL34, NSMCE3, DEFB128, SDHCP2, NEK4, CRYAA, HDAC10, SEBOX, LOC200726, ZXDB, EFCAB13, TAF9B
